# resistance to chemicals: increased (miconazole)

Organism: Saccharomyces cerevisiae S288C
Source: Saccharomyces Genome Database phenotype annotations

Genes whose perturbation gives this phenotype (268):
- NVJ1: null, systematic mutation set PMID:24034557
- RPL8B: null, systematic mutation set PMID:24034557
- TDA4: null, systematic mutation set PMID:24034557
- ACE2: null, systematic mutation set PMID:24034557
- TOM70: null, systematic mutation set PMID:24034557
- NPR2: null, systematic mutation set PMID:24034557
- CAN1: null, systematic mutation set PMID:24034557
- CSS3: null, systematic mutation set PMID:24034557
- MRPS16: null, systematic mutation set PMID:24034557
- AHC2: null, systematic mutation set PMID:24034557
- HPF1: null, systematic mutation set PMID:24034557
- ARC18: null, systematic mutation set PMID:24034557
- RPL31A: null, systematic mutation set PMID:24034557
- ERG11: overexpression, classical genetics PMID:9717239
- YJL119C: null, systematic mutation set PMID:24034557
- BDF2: null, systematic mutation set PMID:24034557
- RPL19B: null, systematic mutation set PMID:24034557
- CAF120: null, systematic mutation set PMID:24034557
- ELO3: null, systematic mutation set PMID:24034557
- CPR3: null, systematic mutation set PMID:24034557
- YKL118W: null, systematic mutation set PMID:24034557
- CGI121: null, systematic mutation set PMID:24034557
- ERT1: null, systematic mutation set PMID:24034557
- STE24: null, systematic mutation set PMID:24034557
- ANK1: null, systematic mutation set PMID:24034557
- HSE1: null, systematic mutation set PMID:24034557
- RSA3: null, systematic mutation set PMID:24034557
- ICP55: null, systematic mutation set PMID:24034557
- AUA1: null, systematic mutation set PMID:24034557
- YDR209C: null, systematic mutation set PMID:24034557
- CDC55 (protein phosphatase 2A regulatory subunit CDC55): null, systematic mutation set PMID:24034557
- TAD1: null, systematic mutation set PMID:24034557
- HER2: null, systematic mutation set PMID:24034557
- RPL27A: overexpression, classical genetics PMID:9717239
- DAS2: null, systematic mutation set PMID:24034557
- VPS45 (Vps45p): null, systematic mutation set PMID:24034557
- UTR1: null, systematic mutation set PMID:24034557
- YPL035C: null, systematic mutation set PMID:24034557
- HSM3 (Hsm3p): null, systematic mutation set PMID:24034557
- COX15: null, systematic mutation set PMID:24034557
- YOL036W: null, systematic mutation set PMID:24034557
- SSN3: null, systematic mutation set PMID:24034557
- PPT2 (holo-): null, systematic mutation set PMID:24034557
- DPL1: null, systematic mutation set PMID:24034557
- VMA21: null, systematic mutation set PMID:24034557
- RDL2 (thiosulfate sulfurtransferase RDL2): null, systematic mutation set PMID:24034557
- AGP2: null, systematic mutation set PMID:24034557
- LRG1: null, systematic mutation set PMID:24034557
- LIP5: null, systematic mutation set PMID:24034557
- ASH1: null, systematic mutation set PMID:24034557
- AMD2: null, systematic mutation set PMID:24034557
- YOL019W-A: null, systematic mutation set PMID:24034557
- SLA1: null, systematic mutation set PMID:24034557
- JIP4: null, systematic mutation set PMID:24034557
- DOS2: null, classical genetics, at least 10-fold increased resistance PMID:19783660
- YDL032W: null, systematic mutation set PMID:24034557
- SHE10: null, systematic mutation set PMID:24034557
- YML057C-A: null, systematic mutation set PMID:24034557
- HAM1: null, systematic mutation set PMID:24034557
- CPR4: null, systematic mutation set PMID:24034557
- RPS9B: null, systematic mutation set PMID:24034557
- ADH1: null, classical genetics, at least 10-fold increased resistance PMID:19783660
- DPB4: null, systematic mutation set PMID:24034557
- COX16: null, systematic mutation set PMID:24034557
- YPR099C: null, systematic mutation set PMID:24034557
- BAT2: null, systematic mutation set PMID:24034557
- CBP6 (Cbp6p): null, systematic mutation set PMID:24034557
- COX19: null, systematic mutation set PMID:24034557
- CRD1: null, systematic mutation set PMID:24034557
- MDV1: null, systematic mutation set PMID:24034557
- SPH1: null, systematic mutation set PMID:24034557
- NGG1: null, systematic mutation set PMID:24034557
- TVP15 (Tvp15p): null, systematic mutation set PMID:24034557
- YGK1 (5'-deoxynucleotidase): null, systematic mutation set PMID:24034557
- BOI1: null, systematic mutation set PMID:24034557
- OSH2: null, systematic mutation set PMID:24034557
- ILV1: null, systematic mutation set PMID:24034557
- TDH1: null, systematic mutation set PMID:24034557
- IPT1: null, classical genetics, at least 10-fold increased resistance PMID:19783660
- PPS1: null, systematic mutation set PMID:24034557
- GCN2: null, systematic mutation set PMID:24034557
- UFO1: null, systematic mutation set PMID:24034557
- SHE1 (She1p): null, systematic mutation set PMID:24034557
- TUF1: null, systematic mutation set PMID:24034557
- CUE3: null, systematic mutation set PMID:24034557
- COX12: null, systematic mutation set PMID:24034557
- IMD4: null, systematic mutation set PMID:24034557
- YPR146C: null, systematic mutation set PMID:24034557
- ARG82: null, systematic mutation set PMID:24034557
- MRPS8: null, systematic mutation set PMID:24034557
- MRM2: null, systematic mutation set PMID:24034557
- SDH1: null, systematic mutation set PMID:24034557
- WTM2: null, systematic mutation set PMID:24034557
- BNA5: null, systematic mutation set PMID:24034557
- RNR1: null, systematic mutation set PMID:24034557
- YCR102W-A: null, systematic mutation set PMID:24034557
- YCL007C: null, systematic mutation set PMID:24034557
- PAT1: null, systematic mutation set PMID:24034557
- SPR28: null, systematic mutation set PMID:24034557
- VAM7: null, systematic mutation set PMID:24034557
- APP1: null, systematic mutation set PMID:24034557
- BUD32: null, systematic mutation set PMID:24034557
- IBA57: null, systematic mutation set PMID:24034557
- AIM11: null, systematic mutation set PMID:24034557
- COX11: null, systematic mutation set PMID:24034557
- VMA13: null, systematic mutation set PMID:24034557
- YOS9: null, systematic mutation set PMID:24034557
- SUN4: null, systematic mutation set PMID:24034557
- NEM1: null, systematic mutation set PMID:24034557
- PTH1: null, classical genetics, at least 10-fold increased resistance PMID:19783660
- TCB3: null, systematic mutation set PMID:24034557
- URA7: null, systematic mutation set PMID:24034557
- CMP2: null, systematic mutation set PMID:24034557
- SCD6 (Scd6p): null, systematic mutation set PMID:24034557
- YDL199C: null, systematic mutation set PMID:24034557
- BIO2: null, systematic mutation set PMID:24034557
- YOL106W: null, systematic mutation set PMID:24034557
- MSC2 (metal cation transporter MSC2): null, systematic mutation set PMID:24034557
- AAC1: null, systematic mutation set PMID:24034557
- ATP15: null, systematic mutation set PMID:24034557
- ARR2: null, systematic mutation set PMID:24034557
- QCR2: null, systematic mutation set PMID:24034557
- SLG1: null, systematic mutation set PMID:24034557
- CBP3: null, systematic mutation set PMID:24034557
- MTF1: null, systematic mutation set PMID:24034557
- VCX1: null, systematic mutation set PMID:24034557
- YCR043C: null, systematic mutation set PMID:24034557
- YOL099C: null, systematic mutation set PMID:24034557
- ERP1: null, systematic mutation set PMID:24034557
- SPE2: null, systematic mutation set PMID:24034557
- MUB1: null, systematic mutation set PMID:24034557
- MLS1: null, systematic mutation set PMID:24034557
- UBP13: null, systematic mutation set PMID:24034557
- PCL6: null, systematic mutation set PMID:24034557
- KXD1: null, systematic mutation set PMID:24034557
- SUR2: null, systematic mutation set PMID:24034557
- YPR050C: null, systematic mutation set PMID:24034557
- EGT2 (Egt2p): null, systematic mutation set PMID:24034557
- CPP2: null, systematic mutation set PMID:24034557
- AVL9: null, systematic mutation set PMID:24034557
- FMO1: null, systematic mutation set PMID:24034557
- IMG2: null, systematic mutation set PMID:24034557
- GTF1: null, systematic mutation set PMID:24034557
- SUE1 (Sue1p): null, systematic mutation set PMID:24034557
- PHO85: null, systematic mutation set PMID:24034557
- SPO7: null, systematic mutation set PMID:24034557
- VPH1 (H(+)-transporting V0 sector ATPase subunit a): null, systematic mutation set PMID:24034557
- TPO4: null, systematic mutation set PMID:24034557
- CBS2: null, systematic mutation set PMID:24034557
- VIP1: null, systematic mutation set PMID:24034557
- OCA2: null, systematic mutation set PMID:24034557
- SUR1: null, classical genetics, at least 10-fold increased resistance PMID:19783660; null, systematic mutation set PMID:24034557
- YBR224W: null, systematic mutation set PMID:24034557
- YAR068W: overexpression, classical genetics PMID:9717239
- MET7: null, systematic mutation set PMID:24034557
- SSE1: null, systematic mutation set PMID:24034557
- MRX1: null, systematic mutation set PMID:24034557
- RPS8A: null, systematic mutation set PMID:24034557
- LCL1: null, classical genetics, at least 10-fold increased resistance PMID:19783660
- PDB1: null, systematic mutation set PMID:24034557
- YDL071C: null, systematic mutation set PMID:24034557
- LSM6: null, systematic mutation set PMID:24034557
- LMO1: null, systematic mutation set PMID:24034557
- HIT1: null, systematic mutation set PMID:24034557
- CHC1: null, systematic mutation set PMID:24034557
- YNL234W: null, systematic mutation set PMID:24034557
- SET4: null, systematic mutation set PMID:24034557
- VMA16: null, systematic mutation set PMID:24034557
- ERG3: null, classical genetics, at least 10-fold increased resistance PMID:19783660
- OGG1: null, systematic mutation set PMID:24034557
- YNL120C: null, systematic mutation set PMID:24034557
- ELO2: null, systematic mutation set PMID:24034557
- RGC1: null, systematic mutation set PMID:24034557
- JJJ3: null, systematic mutation set PMID:24034557
- HPA3: null, systematic mutation set PMID:24034557
- MRPL40 (mitochondrial 54S ribosomal protein uL24m MRPL40): null, systematic mutation set PMID:24034557
- UGA2: null, systematic mutation set PMID:24034557
- UBP5: null, systematic mutation set PMID:24034557
- LYS20: null, systematic mutation set PMID:24034557
- RPL29 (60S ribosomal protein eL29 RPL29): null, systematic mutation set PMID:24034557
- YNL338W: null, systematic mutation set PMID:24034557
- HIS2: null, systematic mutation set PMID:24034557
- YGR219W: null, systematic mutation set PMID:24034557
- YGR201C: null, systematic mutation set PMID:24034557
- GLC8: null, systematic mutation set PMID:24034557
- VTC5 (Vtc5p): null, systematic mutation set PMID:24034557
- RAI1: null, systematic mutation set PMID:24034557
- SIF2: null, systematic mutation set PMID:24034557
- YML053C: null, systematic mutation set PMID:24034557
- TMN2: null, systematic mutation set PMID:24034557
- COX6: null, systematic mutation set PMID:24034557
- MSS116: null, systematic mutation set PMID:24034557
- RPS6B: null, systematic mutation set PMID:24034557
- GIN4: null, systematic mutation set PMID:24034557
- CRH1: overexpression, classical genetics PMID:9717239
- LDS2: null, systematic mutation set PMID:24034557
- HOS2: null, systematic mutation set PMID:24034557
- SKN1: null, classical genetics, at least 10-fold increased resistance PMID:19783660
- CYC7: null, systematic mutation set PMID:24034557
- SSA3 (Hsp70 family ATPase SSA3): null, systematic mutation set PMID:24034557
- YML047W-A: null, systematic mutation set PMID:24034557
- AIM21: null, systematic mutation set PMID:24034557
- TIM13 (protein translocase subunit TIM13): null, systematic mutation set PMID:24034557
- ILM1: null, systematic mutation set PMID:24034557
- YLR232W: null, systematic mutation set PMID:24034557
- YJL175W: null, systematic mutation set PMID:24034557
- DSE2: null, systematic mutation set PMID:24034557
- TMS1: null, systematic mutation set PMID:24034557
- CSG2: null, systematic mutation set PMID:24034557
- ASC1 (40S ribosomal protein RACK1 ASC1): null, systematic mutation set PMID:24034557
- RPP2B: null, systematic mutation set PMID:24034557
- COX14: null, systematic mutation set PMID:24034557
- ATP4: null, systematic mutation set PMID:24034557
- LAM5: null, systematic mutation set PMID:24034557
- SUV3: null, systematic mutation set PMID:24034557
- FZO1: null, systematic mutation set PMID:24034557
- CCC1: null, systematic mutation set PMID:24034557
- MRPL17: null, systematic mutation set PMID:24034557
- ECM14 (putative metallocarboxypeptidase): null, systematic mutation set PMID:24034557
- DHH1: null, systematic mutation set PMID:24034557
- HAL1 (Hal1p): null, systematic mutation set PMID:24034557
- COA6: null, systematic mutation set PMID:24034557
- GSY1: null, systematic mutation set PMID:24034557
- RPL36A: null, systematic mutation set PMID:24034557
- SWI5: null, systematic mutation set PMID:24034557
- YBR196C-B: null, systematic mutation set PMID:24034557
- YLR112W: null, systematic mutation set PMID:24034557
- YDR203W: null, systematic mutation set PMID:24034557
- BTT1: null, systematic mutation set PMID:24034557
- YGR117C: null, systematic mutation set PMID:24034557
- PEP4: null, systematic mutation set PMID:24034557
- RML2: null, systematic mutation set PMID:24034557
- ATP25: null, systematic mutation set PMID:24034557
- YDL026W: null, systematic mutation set PMID:24034557
- MYO5: null, systematic mutation set PMID:24034557
- TPP1: overexpression, classical genetics PMID:9717239
- LYS2: null, systematic mutation set PMID:24034557
- LSB3: null, systematic mutation set PMID:24034557
- YBR287W: null, systematic mutation set PMID:24034557
- YMR294W-A: null, systematic mutation set PMID:24034557
- ISA2: null, systematic mutation set PMID:24034557
- TCB2: null, systematic mutation set PMID:24034557
- MGT1: null, systematic mutation set PMID:24034557
- AAP1: null, systematic mutation set PMID:24034557
- AYT1: null, systematic mutation set PMID:24034557
- YGL114W: null, systematic mutation set PMID:24034557
- MZM1: null, systematic mutation set PMID:24034557
- YPL025C: null, systematic mutation set PMID:24034557
- ICT1: overexpression, classical genetics PMID:9717239
- SCM4 (Scm4p): null, systematic mutation set PMID:24034557
- GID8: null, systematic mutation set PMID:24034557
- ATG8 (ubiquitin-like protein ATG8): null, systematic mutation set PMID:24034557
- NRG1: null, systematic mutation set PMID:24034557
- POR1: null, systematic mutation set PMID:24034557
- YOR292C: null, classical genetics, at least 10-fold increased resistance PMID:19783660
- SIP3: null, classical genetics, at least 10-fold increased resistance PMID:19783660
- UFD2: null, systematic mutation set PMID:24034557
- HFA1: null, systematic mutation set PMID:24034557
- YDR114C: null, classical genetics, at least 10-fold increased resistance PMID:19783660
- YHR086W-A (uncharacterized protein): null, systematic mutation set PMID:24034557
- AVT2: null, systematic mutation set PMID:24034557
- SQS1: null, systematic mutation set PMID:24034557
- YJR128W: null, systematic mutation set PMID:24034557
- YGR226C: null, systematic mutation set PMID:24034557
- MRPL23: null, classical genetics, at least 10-fold increased resistance PMID:19783660
- YLR184W: null, systematic mutation set PMID:24034557
- EMI1: null, systematic mutation set PMID:24034557
- SPR2: null, systematic mutation set PMID:24034557

Parent terms: is a resistance to chemicals: increased
